# TSH

Organism: Homo sapiens
Source: NetPath, Enrichment Map gene sets

Genes (20):
MAP2K6, CANX, GNAI3, LEP, MAPK3, MAP2K3, GNAS, GNAO1, ATP1A1, SCRIB, RAF1, IKBKB, CALR, HSPA5, GNA13, TSHR, GNAI1, CREB1, GNA11, IGF1R
